abnormal spongiotrophoblast size
Mus musculus (genes given as human orthologs), Harmonizome dataset MPO Gene-Phenotype Associations

anomaly in the size of the middle layer of the placenta between the outermost giant cells and the innermost labyrinth layer; it has a structural role and also produces several layer-specific secreted factors (Mammalian Phenotype Ontology, MP_0012097)

Link: http://www.informatics.jax.org/searches/Phat.cgi?id=MP:0012097
Set type: phenotype
Association: gene-phenotype associations from phenotyping studies of knockout mice
Measurement: association by various assays depending on phenotype

Genes (25):
- ELAVL1 (ELAV like RNA binding protein 1)
- NODAL (nodal growth differentiation factor)
- HSD17B2 (hydroxysteroid 17-beta dehydrogenase 2)
- RBPJ (recombination signal binding protein for immunoglobulin kappa J region)
- RAF1 (Raf-1 proto-oncogene, serine/threonine kinase)
- HSF1 (heat shock transcription factor 1)
- NCOA6 (nuclear receptor coactivator 6)
- SOCS3 (suppressor of cytokine signaling 3)
- JUP (junction plakoglobin)
- SENP2 (SUMO specific peptidase 2)
- ADAM17 (ADAM metallopeptidase domain 17)
- EGFR (epidermal growth factor receptor)
- CITED1 (Cbp/p300 interacting transactivator with ED-rich tail 1)
- AKT1 (AKT serine/threonine kinase 1)
- PLAC1 (placenta associated 1)
- PTP4A2 (protein tyrosine phosphatase 4A2)
- ERF (ETS2 repressor factor)
- SP3 (Sp3 transcription factor)
- PHLDA2 (pleckstrin homology like domain family A member 2)
- C3 (complement C3)
- NRK (Nik related kinase)
- CSF2 (colony stimulating factor 2)
- GJB3 (gap junction protein beta 3)
- ARID1A (AT-rich interaction domain 1A)
- MAPK14 (mitogen-activated protein kinase 14)
